# Growth hormone synthesis, secretion and action

Organism: Mus musculus
Source: miEAA, KEGG mature

microRNAs (213):
mmu-miR-3087-3p, mmu-miR-717, mmu-miR-686, mmu-miR-1195, mmu-miR-362-5p, mmu-miR-344d-3p, mmu-miR-146a-5p, mmu-miR-3090-5p, mmu-miR-344f-3p, mmu-miR-344e-3p, mmu-miR-5125, mmu-miR-495-3p, mmu-miR-150-5p, mmu-miR-377-3p, mmu-miR-410-3p, mmu-miR-1264-3p, mmu-miR-99b-5p, mmu-miR-7a-5p, mmu-miR-92a-3p, mmu-miR-29b-1-5p, mmu-miR-3473c, mmu-miR-466a-3p, mmu-miR-466q, mmu-miR-298-5p, mmu-miR-1907,
mmu-miR-141-3p, mmu-miR-21a-5p, mmu-miR-18a-5p, mmu-miR-342-3p, mmu-miR-539-3p, mmu-miR-669g, mmu-miR-467f, mmu-miR-297a-5p, mmu-miR-297b-3p, mmu-miR-669a-3p, mmu-miR-187-3p, mmu-miR-590-5p, mmu-miR-486a-5p, mmu-miR-18b-5p, mmu-miR-3082-5p, mmu-miR-145a-5p, mmu-miR-125a-5p, mmu-miR-188-5p, mmu-miR-466o-3p, mmu-miR-466k, mmu-miR-342-5p, mmu-miR-375-3p, mmu-miR-301b-3p, mmu-miR-340-5p, mmu-miR-466d-3p,
mmu-miR-101a-3p, mmu-miR-3473a, mmu-miR-124-3p, mmu-miR-466d-5p, mmu-miR-450b-3p, mmu-miR-1b-5p, mmu-miR-3097-3p, mmu-miR-692, mmu-miR-3070-2-3p, mmu-miR-129-2-3p, mmu-miR-199a-3p, mmu-miR-1190, mmu-miR-5101, mmu-miR-494-3p, mmu-miR-103-3p, mmu-miR-1953, mmu-miR-214-3p, mmu-miR-466i-5p, mmu-miR-467g, mmu-miR-669c-3p, mmu-miR-3057-3p, mmu-miR-7b-5p, mmu-miR-3089-5p, mmu-miR-378a-3p, mmu-miR-205-5p,
mmu-miR-10a-5p, mmu-miR-425-5p, mmu-miR-155-5p, mmu-miR-24-3p, mmu-miR-10a-3p, mmu-miR-381-3p, mmu-miR-153-3p, mmu-miR-3085-3p, mmu-miR-486b-5p, mmu-miR-1192, mmu-miR-29b-3p, mmu-miR-3095-5p, mmu-miR-3082-3p, mmu-miR-132-3p, mmu-let-7b-5p, mmu-miR-709, mmu-miR-5113, mmu-miR-324-3p, mmu-miR-23a-3p, mmu-miR-669f-3p, mmu-miR-3070-3p, mmu-miR-451a, mmu-miR-1199-5p, mmu-miR-466p-3p, mmu-miR-3086-3p,
mmu-miR-10b-5p, mmu-miR-7a-1-3p, mmu-miR-19b-3p, mmu-miR-380-3p, mmu-miR-497a-5p, mmu-miR-669b-5p, mmu-miR-129-1-3p, mmu-miR-344-3p, mmu-miR-195a-5p, mmu-miR-182-5p, mmu-miR-346-3p, mmu-miR-466m-3p, mmu-miR-139-5p, mmu-miR-466g, mmu-miR-541-5p, mmu-miR-15b-5p, mmu-miR-1955-3p, mmu-miR-26a-5p, mmu-miR-200b-3p, mmu-miR-133a-3p, mmu-miR-465a-5p, mmu-miR-143-3p, mmu-miR-669m-3p, mmu-miR-34b-5p, mmu-miR-20a-5p,
mmu-miR-136-5p, mmu-miR-29a-3p, mmu-miR-106a-5p, mmu-miR-376b-3p, mmu-miR-466e-3p, mmu-miR-503-5p, mmu-miR-466b-3p, mmu-miR-27a-5p, mmu-miR-203-3p, mmu-miR-466c-3p, mmu-miR-125b-5p, mmu-miR-142a-3p, mmu-miR-590-3p, mmu-miR-126a-3p, mmu-miR-741-3p, mmu-miR-483-5p, mmu-miR-297c-5p, mmu-miR-335-3p, mmu-miR-129-5p, mmu-miR-694, mmu-miR-134-5p, mmu-miR-223-3p, mmu-miR-669a-3-3p, mmu-miR-106b-5p, mmu-miR-574-5p,
mmu-miR-297b-5p, mmu-miR-3065-5p, mmu-miR-1898, mmu-miR-16-5p, mmu-miR-208a-5p, mmu-miR-875-5p, mmu-miR-7a-2-3p, mmu-miR-683, mmu-miR-346-5p, mmu-miR-758-3p, mmu-miR-211-5p, mmu-miR-3572-3p, mmu-miR-149-5p, mmu-miR-3064-5p, mmu-miR-93-5p, mmu-miR-421-3p, mmu-miR-384-3p, mmu-miR-465b-5p, mmu-miR-135a-2-3p, mmu-miR-873a-5p, mmu-miR-185-5p, mmu-miR-15a-5p, mmu-miR-329-3p, mmu-miR-3971, mmu-miR-3090-3p,
mmu-miR-465c-5p, mmu-miR-362-3p, mmu-miR-1a-3p, mmu-miR-322-5p, mmu-miR-882, mmu-miR-1968-5p, mmu-miR-122-5p, mmu-miR-126a-5p, mmu-miR-1941-3p, mmu-miR-190a-5p, mmu-miR-17-5p, mmu-miR-30e-5p, mmu-miR-669o-3p, mmu-miR-878-5p, mmu-miR-876-5p, mmu-miR-466l-3p, mmu-miR-1927, mmu-miR-181a-5p, mmu-miR-1198-5p, mmu-miR-466l-5p, mmu-miR-666-3p, mmu-miR-370-3p, mmu-miR-466n-3p, mmu-miR-1896, mmu-miR-466f-3p,
mmu-miR-351-5p, mmu-miR-3098-3p, mmu-miR-3100-5p, mmu-miR-29c-3p, mmu-miR-1912-3p, mmu-miR-3102-3p, mmu-miR-200c-3p, mmu-miR-155-3p, mmu-miR-204-5p, mmu-miR-207, mmu-miR-376c-3p, mmu-miR-466i-3p, mmu-miR-9-5p
